positive regulation of mitochondrial electron transport, NADH to ubiquinone
Bos taurus, Gene Ontology annotations

Any process that activates or increases the frequency, rate or extent of mitochondrial electron transport, NADH to ubiquinone.

Identifier: GO:1902958
Synonyms: positive regulation of oxidative phosphorylation, NADH to ubiquinone; up regulation of mitochondrial electron transport, NADH to ubiquinone; up regulation of oxidative phosphorylation, NADH to ubiquinone; up-regulation of mitochondrial electron transport, NADH to ubiquinone; up-regulation of oxidative phosphorylation, NADH to ubiquinone; upregulation of mitochondrial electron transport, NADH to ubiquinone
Parent terms: is a positive regulation of cellular respiration; is a regulation of mitochondrial electron transport, NADH to ubiquinone
Regulates: positively regulates mitochondrial electron transport, NADH to ubiquinone
Aspect: biological process
Evidence codes: IEA electronic annotation

Genes annotated directly (1):
- PARK7 (Parkinsonism associated deglycase): involved in, IEA
